Elevated urinary bile alcohol level
Homo sapiens, Human Phenotype Ontology gene annotations

The amount of bile alcohol in the urine, normalized for urine concentration, is above the upper limit of normal.

Identifier: HP:6001007
Parent terms: is a Abnormal urinary organic compound level

Genes with this phenotype in their diseases (1):
- CYP27A1 (cytochrome P450 family 27 subfamily A member 1): cerebrotendinous xanthomatosis (OMIM:213700)
